basal plasma membrane
Canis lupus familiaris, Gene Ontology annotations

The region of the plasma membrane located at the basal end of the cell. Often used in reference to animal polarized epithelial membranes, where the basal membrane is the part attached to the extracellular matrix, or in plant cells, where the basal membrane is defined with respect to the zygotic axis.

Identifier: GO:0009925
Parent terms: is a plasma membrane region; part of basal part of cell
Child terms with annotated genes: basolateral plasma membrane (182)
Aspect: cellular component
Evidence codes: IBA biological aspect of ancestor; IDA direct assay; IEA electronic annotation; ISS sequence or structural similarity

Genes annotated directly (4):
- CD34 (CD34 molecule): located in, ISS
- ERBB2 (erb-b2 receptor tyrosine kinase 2): located in, IEA | is active in, IBA
- INPPL1 (inositol polyphosphate phosphatase like 1): located in, IDA PMID:27926875; IEA
- AQP1 (aquaporin 1): located in, ISS; IEA

Genes annotated directly: located in, IEA (21):
- LDLRAP1 (low density lipoprotein receptor adaptor protein 1)
- ABCC6 (ATP binding cassette subfamily C member 6)
- SLC12A2 (solute carrier family 12 member 2)
- SLCO2A1 (solute carrier organic anion transporter family member 2A1)
- ITGA9 (integrin subunit alpha 9)
- ABCC10 (ATP binding cassette subfamily C member 10)
- ANK3 (ankyrin 3)
- ABCC3 (ATP binding cassette subfamily C member 3)
- SLC22A5 (solute carrier family 22 member 5)
- SLC22A6 (solute carrier family 22 member 6)
- ABCC1 (ATP binding cassette subfamily C member 1)
- MYO1A (myosin IA)
- SLC7A8 (solute carrier family 7 member 8)
- PTPRQ (protein tyrosine phosphatase receptor type Q)
- SLCO3A1 (solute carrier organic anion transporter family member 3A1)
- SLC22A1 (solute carrier family 22 member 1)
- PKD2 (polycystin 2, transient receptor potential cation channel)
- C5AR2 (complement C5a receptor 2)
- CLCA2 (chloride channel accessory 2)
- SLC22A2 (solute carrier family 22 member 2)
- SLCO1A2 (solute carrier organic anion transporter family member 1A2)

Genes annotated directly: is active in, IBA | located in, IEA (4):
MET, EGFR, ERBB4, ERBB3

Further genes annotated to more specific terms (162):
A0A8I3Q152, ABCA8, ABCC4, ABCC5, ADCY8, AJAP1, ALPK2, ANXA1, ANXA13, AQP10, AQP2, AQP3, AQP4, AQP7, AQP8, AQP9, ATP1A1, ATP1B1, ATP1B3, ATP2C2, ATP7A, AURKA, BSG, BSND, C5AR1,
CA11, CADM1, CALHM1, CALHM3, CASK, CD44, CD81, CDH16, CELSR3, CFTR, CHRM3, CLCN2, CLCNK, CLDN1, CLDN19, CLDN7, CPHL1, CTNNA2, CTNNB1, CXADR, DIO1, DISP1, DLG1, DLG2, DLG3,
DLG4, DSP, DSTYK, ENPP1, EPB41, ERBIN, FXYD4, FXYD5, HEPH, IQGAP1, ITGA3, KCNJ16, KCNQ1, LEPR, LIN7A, LIN7B, LIN7C, LOC100686848, LOC119866851, LOC483087, LOC609612, LPO, LRP1, LRRC1, LRRC7,
MTTP, NEDD9, NKD2, NOD1, NOD2, NUMB, ORAI1, OTOF, PALM, PDGFB, PDPN, PLPP3, RAB17, RHBG, RHCG, S100G, SCRIB, SCTR, SLC10A1, SLC14A1, SLC16A10, SLC16A3, SLC16A5, SLC16A6, SLC16A7,
SLC16A8, SLC17A5, SLC19A1, SLC22A3, SLC22A8, SLC26A1, SLC26A11, SLC26A5, SLC26A7, SLC29A1, SLC29A2, SLC29A4, SLC2A1, SLC2A9, SLC30A1, SLC31A1, SLC38A1, SLC39A14, SLC39A8, SLC3A2, SLC40A1, SLC41A1, SLC43A2, SLC46A1, SLC47A1,
SLC4A1, SLC4A10, SLC4A11, SLC4A2, SLC4A4, SLC4A5, SLC4A7, SLC4A8, SLC4A9, SLC51A, SLC51B, SLC5A3, SLC6A12, SLC6A13, SLC6A6, SLC7A1, SLC9A1, SLC9B2, SLCO1B2, SLCO1C1, SLCO2B1, SLCO4A1, SLCO4C1, SLCO5A1, SLCO6A1,
SPEF1, STK39, STX2, STX4, SYNJ2BP, TACSTD2, TAX1BP3, TLR9, TRPC4, TSHR, UMOD, VSIG1
